Organism: Xenopus laevis
Source: Gene Ontology annotations
Aspect: molecular function
Evidence codes: IEA electronic annotation; ISS sequence or structural similarity

Genes annotated directly (4):
- cisd2.L: enables, IEA; ISS
- ciapin1.L (cytokine induced apoptosis inhibitor 1 L homeolog): enables, ISS; IEA
- cisd2.S: enables, IEA; ISS
- sdhb.S: enables, IEA; ISS

Genes annotated directly: enables, IEA (18):
cisd1.L, cmah.L, fdx2.L, XB5959486.L, aifm3.S, cisd1.S, uqcrfs1.S, rfesd.L, aox3.L, XB5992703.L, XB5992703.S, fdx1l.2.L, uqcrfs1.L, bola2B.L, sdhb.L, aifm3.L, fdx1.S, fdx1.L

GO term: 2 iron, 2 sulfur cluster binding
Binding to a 2 iron, 2 sulfur (2Fe-2S) cluster; this cluster consists of two iron atoms, with two inorganic sulfur atoms found between the irons and acting as bridging ligands.
Identifier: GO:0051537
Synonyms: 2 Fe 2 S cluster binding; 2 iron, 2 sulphur cluster binding; 2Fe-2S cluster binding; diiron disulfide cluster binding; diiron disulphide cluster binding; iron-sulfur cluster 2Fe-2S binding
Parent terms: is a iron-sulfur cluster binding
